TG(15:0/18:1(9Z)/16:0)[iso6]
Homo sapiens, Harmonizome dataset HMDB Metabolites of Enzymes

Link: http://www.hmdb.ca/metabolites/HMDB11705
Set type: metabolite
Association: protein-metabolite associations by manual literature curation
Measurement: association by literature curation

Genes (26):
PLIN4 LIPC PNPLA3 P4HB LPL PLB1 MGLL PNLIP LIPF DGAT1 MOGAT3 GPAT3 APOC2 PNLIPRP1 PNLIPRP2 LIPE CES1 MOGAT2 PNLIPRP3 PNPLA4 MOGAT1 PNPLA2 DGAT2 LIPG MTTP
CEL
